# cfa-miR-8828

Organism: Canis lupus familiaris
Source: miRDB v6.0
Method: targets predicted by MirTarget, scored from 50 to 100; a score above 80 is most likely real

Predicted targets, score 80 to 90 (2):
- ATOH1 (atonal bHLH transcription factor 1)
- PPP3CA (protein phosphatase 3 catalytic subunit alpha)

Transcript models since retired from RefSeq, score 80 or more (3):
- XM_005615655
- XM_005639041
- XM_014109883
